# nuclear pore localization (GO:0051664)

Organism: Caenorhabditis elegans
Source: WormEnrichr library Coexpression Predicted GO Biological Process 2018
Set type: genes predicted for the term from their co-expression with genes already linked to it

Genes (167):
scc-1, par-4, sun-1, bmk-1, him-17, sftb-1, rad-50, msh-2, nmy-2, tftc-3, apr-1, mdf-1, C17G10.1, spt-16, npp-15, efl-1, htp-3, nop-1, T16G12.6, rpn-2, capg-2, sel-10, dna-2, crml-1, cua-1,
cid-1, cpsf-1, czw-1, dsh-2, imb-2, pgap-1, thoc-1, ulp-2, mcm-4, mre-11, sin-3, zen-4, vps-16, zyg-9, srgp-1, klp-19, syf-3, ints-2, coh-4, apc-17, cep-1, usip-1, rrf-3, npp-10, tbcd-1,
cdk-1, npp-11, smc-4, uba-2, ubr-1, rga-3, drh-1, apc-1, orc-1, msh-6, patr-1, hsr-9, vps-18, gpaa-1, fbxl-2, mut-14, emb-5, him-1, aspm-1, drsh-1, spt-5, rad-51, hcf-1, rtel-1, atl-1,
prp-8, cku-70, smgl-2, tbg-1, npp-3, lex-1, hcp-2, glp-1, sep-1, drp-1, gcn-2, rod-1, cpsf-3, rpa-1, lin-35, spd-2, rgr-1, mcm-7, atm-1, slc-17.2, zyg-12, nfi-1, gld-3, pash-1, trr-1,
tra-2, npp-8, mut-7, athp-2, pold-1, coh-3, eftu-2, imb-3, hira-1, dcr-1, lin-5, gip-1, mtr-4, top-2, such-1, isw-1, eri-1, syf-1, K12D12.5, skp-1, nasp-2, ubq-1, gon-4, usp28, swsn-2.2,
pam-1, teg-4, xpo-7, mus-101, psme-4, ifet-1, mcm-10, ntl-2.2, met-2, tpp-2, pole-1, ubr-5, mett-10, rrf-1, npp-5, npp-6, sec-8, ergo-1, npp-19, F25G6.9, ufd-3, rnr-1, let-363, npp-14, tim-1,
npp-21, tba-2, spd-5, hcp-1, wrn-1, ani-1, immt-2, icp-1, F56D2.2, mes-4, ddx-17, ZK524.4, parg-1, ints-1, drh-3, mel-28, plk-1
